# bile acid binding

Organism: Canis lupus familiaris
Source: Gene Ontology annotations
Aspect: molecular function
Evidence codes: IBA biological aspect of ancestor; IEA electronic annotation; ISS sequence or structural similarity

Binding to a bile acid, a steroid carboxylic acids occurring in bile.

Genes annotated directly (5):
- PLA2G1B (phospholipase A2 group IB): enables, ISS
- NR1H4 (nuclear receptor subfamily 1 group H member 4): enables, IEA; IBA
- AKR1C3 (aldo-keto reductase family 1, member C3 (3-alpha hydroxysteroid dehydrogenase, type II)): enables, IBA
- NAPEPLD (N-acyl phosphatidylethanolamine phospholipase D): enables, IEA
- PYGL (glycogen phosphorylase L): enables, IEA

Further genes annotated to more specific terms (1):
VDR

Identifier: GO:0032052
Parent terms: is a monocarboxylic acid binding
Child terms with annotated genes: lithocholic acid binding (1); chenodeoxycholic acid binding (1)
